GO term: primitive erythrocyte differentiation
Species: Rattus norvegicus
Database: Gene Ontology annotations
Description: Erythrocyte differentiation which occurs as part of the process of primitive hemopoiesis.
Identifier: GO:0060319
Synonyms: primitive erythropoiesis; primitive RBC differentiation; primitive red blood cell differentiation
Parent terms: is a erythrocyte differentiation; part of primitive hemopoiesis
Aspect: biological process
Evidence codes: ISO sequence orthology

Genes annotated directly (4):
- Cdan1 (codanin 1): acts upstream of or within, ISO
- Hscb (HscB mitochondrial iron-sulfur cluster co-chaperone): involved in, ISO
- Vegfa (vascular endothelial growth factor A): acts upstream of or within, ISO
- Zfpm1 (zinc finger protein, multitype 1): acts upstream of or within, ISO
